# seminal plasma

Organism: Homo sapiens
Source: TISSUES (Jensen lab), knowledge channel; confidence from 1 to 5
Aspect: BrendaTissueOBO

The fluid portion of the semen, in which the spermatozoa are suspended.

Genes annotated directly: confidence 4, UniProtKB-RC (6):
LTF, PAEP, PPP6R3, PTGDS, SPOCK1, WFDC2

Identifier: BTO:0001232
Parent terms: part of semen
